GO term: regulation of transport
Species: Canis lupus familiaris
Database: Gene Ontology annotations
Description: Any process that modulates the frequency, rate or extent of the directed movement of substances (such as macromolecules, small molecules, ions) into, out of or within a cell, or between cells, by means of some agent such as a transporter or pore.
Identifier: GO:0051049
Parent terms: is a regulation of localization
Regulates: regulates transport
Child terms with annotated genes: regulation of phosphate transport (3); regulation of endocytosis (151); regulation of nucleobase-containing compound transport (11); regulation of lipid transport (61); regulation of intracellular transport (123); regulation of organic acid transport (15); regulation of transmembrane transport (156); regulation of monoatomic ion transport (166); regulation of secretion (277); positive regulation of transport (380); negative regulation of transport (157); regulation of protein transport (185); regulation of neurotransmitter transport (46); regulation of norepinephrine uptake (1); regulation of amine transport (15); regulation of vesicle-mediated transport (210); regulation of peptide transport (78); regulation of transepithelial transport (2); regulation of transport across blood-brain barrier (1); regulation of mitochondrial outer membrane permeabilization involved in apoptotic signaling pathway (15); regulation of synaptic vesicle transport (2); regulation of synaptic vesicle recycling (10); regulation of renal water transport (1)
Aspect: biological process
Further genes annotated only to more specific terms: 760
Evidence codes: IEA electronic annotation

Genes annotated directly: involved in, IEA (22):
KCNQ1, PPARG, STXBP4, KISS1R, A0A8I3SCQ1, BAK1, GSG1L, P2RX7, EGF, ITGB3, SPHK1, EIPR1, SPHK2, ICA1L, CHD7, ICA1, CRHR1, DRD4, LEPR, INPP5K, PINK1, ABL1
